GO term: procollagen galactosyltransferase activity
Species: Gallus gallus
Database: Gene Ontology annotations
Description: Catalysis of the reaction: UDP-galactose + procollagen 5-hydroxy-L-lysine = UDP + procollagen 5-(D-galactosyloxy)-L-lysine.
Identifier: GO:0050211
Parent terms: is a UDP-galactosyltransferase activity; is a catalytic activity, acting on a protein
Aspect: molecular function
Evidence codes: IBA biological aspect of ancestor; IEA electronic annotation

Genes annotated directly (2):
- COLGALT2 (collagen beta(1-O)galactosyltransferase 2): enables, IBA
- COLGALT1 (collagen beta(1-O)galactosyltransferase 1): enables, IEA; IBA

Shown not to apply (1):
- CERCAM (cerebral endothelial cell adhesion molecule): enables, IBA
